# RESPONSE TO FENOFIBRATE (LDL LEVELS)

Organism: Homo sapiens
Source: Enrichr library GWAS Catalog 2025
Set type: genes mapped to variants associated with a trait
Resource: https://www.ebi.ac.uk/gwas

Genes (14):
HOXC4, HECW2, TAF4, MTHFS, MINAR1, APOC1, ATP13A1, GATAD2A, LYZL1, PKN2, HOXC6, AEBP2, MAU2, PBX4
